D-glucose:sodium symporter activity
Drosophila melanogaster, Gene Ontology annotations

Enables the transfer of a solute or solutes from one side of a membrane to the other according to the reaction: D-glucose(out) + Na+(out) = D-glucose(in) + Na+(in).

Identifier: GO:0005412
Synonyms: glucose:sodium symporter activity; sodium/glucose symporter activity
Parent terms: is a carbohydrate:monoatomic cation symporter activity; is a solute:sodium symporter activity; is a D-glucose transmembrane transporter activity
Aspect: molecular function
Evidence codes: IMP mutant phenotype

Genes annotated directly (1):
- Smvt (Sodium-dependent multivitamin transporter): enables, IMP PMID:34830305
